potassium ion import across plasma membrane
Escherichia coli K-12, Gene Ontology annotations

The directed movement of potassium ions from outside of a cell, across the plasma membrane and into the cytosol.

Identifier: GO:1990573
Parent terms: is a potassium ion transmembrane transport; is a inorganic cation import across plasma membrane
Aspect: biological process
Evidence codes: IBA biological aspect of ancestor

Genes annotated directly (1):
- kup (K(+):H(+) symporter Kup): involved in, IBA
